# ZBTB6 (zinc finger and BTB domain containing 6)

Organism: Homo sapiens
Source: ChEA3 tissue library, breast
Content: genes co-expressed with the factor in samples of this tissue

Co-expressed genes (300):
CAND1, MIER3, OTUD6B, RRN3, RC3H2, SOCS4, LARP4, C3orf38, CCNT1, RBM27, TBK1, CPNE3, ZDHHC20, IDE, PRELID3B, TRUB1, SMG8, ZFP1, SCAMP1, RPE, UBE4A, BAG5, PARG, ERI2, PPP6R3,
SCYL2, ZNF510, RP11-27I1.4, GTF3C4, DHX9, SNX4, RBAK, PIK3R4, HECTD1, TADA1, ZBTB26, GSKIP, ZNF12, NBN, CMTR2, INTS2, DPY19L4, TWF1, PTBP3, SLC25A24, AP1G1, FKTN, KDM5B, ZBTB41, DNAJC13,
ZNF627, RNF139, ANKRD18EP, MED13, AGGF1, NUDT12, RBM12, SLC39A9, CLTC, ALG10, MATR3, GAPVD1, NOL11, PDIK1L, ZBTB33, ATMIN, LMBRD2, ZNF572, PALB2, TOPBP1, ZNF845, ASB7, SPOPL, DDX6, NRAS,
RAD23B, COIL, MFAP3, PPP4R2, AZIN1, GFM2, DHX40, ELP1, CHUK, GNA13, NCBP1, EIF2S1, TOP2B, SP3, FASTKD2, CDC23, PRKAR1A, STYX, CRNKL1, FBXW11, GLE1, ATP6V1A, PRKCI, ZNF322, TMEM184C,
BBS10, SEMA3C, COPB2, PLS1, RNGTT, FAM199X, SLC9A2, ERCC6L2, PANK3, SRSF1, PSMD5, ZFP62, DHX15, FANCM, GOLGA5, XRCC5, ARPP19, ALKBH1, ATR, FAM91A1, MTFR1, KANSL2, SIKE1, SELENOI, RPRD1A,
INPP4B, RAD54B, LMBR1, TSPYL1, ZBTB11, SKA2, TAF9B, GDI2, SPTLC1, ZSCAN32, ACAP2, RPS6KB1, RBM12B, ATPSCKMT, FAF2, LRPPRC, TAF7, DIP2B, MAP4K3, PLEKHF2, UBR3, CSTF1, APPBP2, ZNF146, ZNF410,
HLTF, WAPL, TMX1, PPP1R15B, DPM1, MMADHC, NIF3L1, XPO1, XPO4, PPAT, CCDC47, SLC38A1, EIF4B, SETD3, PPP6C, LTN1, OSBPL11, EXOC6, B3GALNT1, PDS5A, ARFIP1, ZBTB1, KLHL11, ZNF140, ZNF654,
CCDC117, LNX2, METTL18, GEMIN5, TRIQK, ZNF287, MB21D2, THUMPD3, DCUN1D1, OXR1, RACGAP1, SCAF8, ZNF24, OSGIN2, NEDD1, AP4E1, RABGAP1, TMED10, LYPLA1, NMD3, FYTTD1, MBLAC2, RAB22A, VANGL1, OPA1,
LYSMD3, TLK2, SIX4, ARMC1, ARL5B, STAG1, ARL6IP1, AQR, SMARCA5, ZMYND11, STX6, ATF1, SUCO, MAPK6, SRP54, C6orf120, SACK1B, GPHRB, UBFD1, MRPL19, IBTK, NUCKS1, IPMK, PSMD12, XRN2,
ZNF217, NRIP1, FASTKD3, G2E3, KLHL12, GNPNAT1, ZNF148, DCAF13, COG3, DDX20, ZNF597, GTF2A1, GSK3B, FIGNL1, STAM2, TRIM37, SMAD5, RAD17, GRHL2, SET, PMS2, SETX, DNA2, MAP3K7, CSDE1,
LRRC58, BCLAF1, GTF2E1, ARHGAP12, RNF6, NCOA3, ZUP1, ZNF41, SNX14, AP1AR, ORC5, ANKRD46, SUPT16H, RBM45, NAA50, FEM1B, DARS2, PI4K2B, DCTN5, GZF1, EPB41L5, ASNSD1, ADGRG6, PGGT1B, FBXW2,
AREL1, VTA1, ZNF823, SLC30A5, ZNF484, RP3-382I10.7, KPNA1, MIB1, USP32, SPIN1, BRIP1, WASHC4, TDG, SPTSSB, UBQLN1, RANBP6, ZNF184, ZBED6, CAPZA1, DCP2, RMP64, SMIM15, VIRMA, PAPOLA, FUBP3
